microRNA set: SLC20A2
Species: Homo sapiens
Database: miEAA, NPInter precursor

microRNAs (2):
hsa-mir-29c, hsa-mir-451a
